# PMC8967035-pone.0262378.s009.xlsx-50 nM Ful down-MCF7

Organism: Homo sapiens
Source: Enrichr library Rummagene signatures
Set type: gene sets mined from supplementary tables of open-access papers
Resource: https://rummagene.com/

Labelled down (1870):
A4GALT, ABCA1, ABCA12, ABCA2, ABCB4, ABCB9, ABCC2, ABCC3, ABCC5, ABCG1, ABCG2, ABHD11, ABHD17C, ABLIM3, ABTB2, ACACA, ACACB, ACAP3, ACKR3, ACOX3, ACP3, ACSL3, ACSS1, ACTL10, ADAM12,
ADAM15, ADAMTS1, ADAMTS19, ADAMTS9, ADAP1, ADCY5, ADCY6, ADCY9, ADGRB2, ADGRD1, ADGRE2, ADGRE5, ADGRF4, ADGRG1, ADGRG6, ADGRL1, ADGRL2, ADM2, ADORA1, ADORA2A, ADORA2B, ADRA1B, ADRA2C, AEN, AFAP1,
AFAP1L2, AGO2, AGPAT2, AGR2, AGRN, AGTR1, AHNAK, AHR, AHRR, AIMP2, AJAP1, AJM1, AK4, AK4P3, AKAP1, AKAP12, AKNAD1, AKT1, ALDH1A2, ALDH1A3, ALDH1B1, ALDH3B2, ALKBH2, ALPK3, ALS2CL,
AMER1, AMFR, AMIGO2, AMOTL1, AMOTL2, AMPD2, AMZ1, ANGPT4, ANGPTL4, ANK1, ANK3, ANKLE1, ANKRD13B, ANKRD2, ANKRD22, ANKRD23, ANKRD34A, ANKRD34B, ANKRD35, ANKRD39, ANKRD50, ANPEP, ANXA3, ANXA9, AOX1,
AP5B1, APBB2, APOBR, AQP3, AR, ARAP1, ARC, ARFGEF3, ARHGAP10, ARHGAP12, ARHGAP24, ARHGAP29, ARHGAP30, ARHGAP32, ARHGAP35, ARHGAP4, ARHGAP42, ARHGAP8, ARHGEF10, ARHGEF10L, ARHGEF16, ARHGEF19, ARHGEF28, ARHGEF3, ARHGEF6,
ARID1B, ARID3A, ARID5B, ARL11, ARL4A, ARMC3, ARMC9, ARRB1, ARRDC1, ARVCF, ASAH2, ASAP3, ASCL2, ASIC1, ASPNAT, ATP11C, ATP1B1, ATP2A3, ATP2B1, ATP6V0A4, ATP6V1C2, ATP7B, ATP8A1, ATP8A2, ATP8B1,
ATP8B2, ATXN1, AUTS2, AVPI1, AXIN2, B3GNT3, B3GNT5, B3GNT8, B4GALNT3, B4GALNT4, B4GALT1, BAG1, BAG3, BAHCC1, BAMBI, BANK1, BARX2, BASP1, BATF, BBC3, BCAR3, BCAS1, BCAS3, BCL2, BCL3,
BCL6, BCL9, BCL9L, BCOR, BDKRB2, BEND3, BHLHA15, BHLHE40, BHLHE41, BIK, BIN1, BIRC7, BLK, BLNK, BLVRA, BMERB1, BMF, BMP5, BMP7, BMPR1B, BOC, BOK, BPIFB1, BRINP2, BRINP3,
BTG1, BYSL, BZW2, C1QTNF1, C1QTNF6, C2CD2, C2CD4C, C2CD4D, C5AR2, CA12, CA2, CA4, CAB39L, CABLES1, CACHD1, CACNA1C, CACNA1D, CACNA1H, CACNA1I, CACNB3, CACNG4, CADPS2, CALHM2, CALML4, CALML5,
CAMK1D, CAMK1G, CAMK2N1, CAMKK1, CAMKK2, CAMSAP3, CAP2, CAPN12, CAPN13, CAPN9, CARD10, CASKIN2, CASZ1, CAV1, CBARP, CBFA2T3, CBR3, CBX2, CBX6, CCDC125, CCDC159, CCDC170, CCDC183, CCDC33, CCDC57,
CCDC68, CCDC78, CCDC83, CCDC86, CCDC88C, CCDC89, CCDC9B, CCN5, CCND1, CCR1, CCR3, CCSER1, CD14, CD24, CD276, CD36, CD44, CD55, CDC25B, CDC42EP1, CDC42EP2, CDC42EP4, CDC42EP5, CDC42SE1, CDH1,
CDH11, CDH18, CDH3, CDH5, CDK18, CDK6, CDKN1C, CDV3, CDYL, CDYL2, CEACAM1, CEACAM19, CEACAM21, CEACAM5, CEACAM6, CEACAM7, CEBPA, CEBPB, CECR2, CELF3, CELSR1, CELSR2, CEMIP2, CEP290, CERK,
CERS4, CFAP206, CFAP52, CGN, CHCHD4, CHD3, CHD4, CHD5, CHDH, CHEK2, CHPT1, CHRD, CHRM1, CHST1, CHST15, CHST3, CIB3, CISD3, CISH, CITED2, CITED4, CLCF1, CLDN3, CLDN4, CLDN7,
CLDN9, CLEC3A, CLIC1, CLIP4, CLMN, CLN3, CLPSL2, CLUH, CMBL, CNGA3, CNNM1, CNNM3, CNNM4, CNOT12, CNTNAP3, CNTNAP3B, CNTNAP3C, COA7, COBL, COBLL1, COL16A1, COL28A1, COL9A2, COL9A3, COMT,
COMTD1, CORO2A, CP, CPNE2, CPNE7, CPT1A, CRACD, CRACR2B, CRAT, CREB3L4, CREG2, CRIM1, CRIP2, CRYBG1, CSGALNACT1, CSMD3, CSPG4, CSRNP1, CSTA, CTBP2, CTDSP1, CTDSP2, CTU1, CUEDC1, CXCL12,
CXCR4, CXXC4, CXXC5, CYB561, CYP1A1, CYP1B1, CYP24A1, CYP26A1, CYP2B6, CYP2J2, CYP2W1, CYP4B1, CYP4F22, DACH1, DAPK2, DBN1, DBNDD1, DBNDD2, DBP, DCAF4, DCAF4L1, DCAF4L2, DCLK1, DCPH1, DDAH2,
DDR1, DEGS1, DEGS2, DENND2D, DEPP1, DEPTOR, DGKH, DHCR24, DHCR7, DHRS3, DIO2, DISC1, DKK1, DLC1, DLEU7, DLG3, DLG4, DLG5, DLGAP3, DLX1, DLX2, DLX3, DMP1, DNAH17, DNAJC12,
DNMBP, DNPEP, DOCK10, DOCK2, DOCK5, DOCK8, DOK7, DOP1B, DPH6, DRAM1, DRD1, DSC2, DSCAM, DSP, DTNA, DTX3L, DUSP16, DUSP2, DUSP4, DUSP5, DUSP8, DVL1, DVL1P1, E2F5, EBF4,
ECE1, EDA2R, EDN1, EEF1AKMT4, EEIG1, EEIG2, EFHD1, EFNA1, EFNA3, EFNA5, EFNB2, EFR3B, EGFL8, EGLN3, EGR3, ELAPOR1, ELF3, ELF5, ELFN2, ELL3, ELOVL2, ELOVL5, ELOVL6, ELP2, EML5,
EMP1, EMP2, EMX1, ENC1, ENO3, ENPP1, ENTPD6, ENTPD8, ENTREP1, EPB41L1, EPB41L2, EPB41L4A, EPB41L5, EPHA2, EPHA3, EPHA4, EPHA6, EPHA7, EPHA8, EPHB4, EPN3, EPS15, EPS8, EPS8L1, EPS8L2,
ERBB2, ERBB3, ERF, ERGIC1, ERICH2, ERMP1, ESPN, ESR1, ESRP1, ESRP2, ESRRA, ETS2, ETV6, EVA1C, EVL, EVPL, EXOC3L4, EYA2, F12, F7, FADS1, FAM107B, FAM110A, FAM110B, FAM110C,
FAM131C, FAM174B, FAM178B, FAM234B, FAM241A, FAM43A, FAM53B, FAR2, FASN, FAT1, FAT4, FBLIM1, FBP1, FBRSL1, FBXL16, FBXW10, FBXW10B, FBXW12, FCMR, FDFT1, FGD3, FGFR1, FGFR2, FGFR3, FGFR4,
FHIP2A, FHL2, FIBCD1, FILIP1L, FJX1, FLNB, FLNC, FLOT1, FLRT2, FLRT3, FLT3, FLVCR2, FN1, FNBP1L, FOS, FOSL1, FOSL2, FOXA1, FOXC1, FOXD4, FOXD4L1, FOXD4L3, FOXD4L4, FOXD4L5, FOXD4L6,
FOXI1, FOXO6, FOXP1, FOXP2, FOXP4, FPGS, FRAT2, FREM2, FRK, FRMD3, FRMD4A, FRMD6, FRMPD2, FRMPD2B, FSBP, FSTL3, FSTL4, FURIN, FUT2, FUT2BP, FUT8, FUT9, FXYD3, FZD5, GAB2,
GAB4, GABRP, GADD45B, GADD45G, GALNT16, GALNT3, GALNT6, GALNT7, GALNTL6, GAS2L1, GATA2, GATA3, GATA4, GBP1, GBP2, GBP3, GCNT4, GCOM1, GDF15, GDPD3, GDPD5, GEM, GFRA1, GHR, GLI3,
GLIS2, GLUL, GMPR, GNA14, GNAI1, GNAO1, GNB1L, GNL3, GOLGA7B, GPAT3, GPD1L, GPER1, GPR139, GPR157, GPR158, GPR160, GPR173, GPR37, GPR37L1, GPR39, GPR4, GPR68, GPR87, GPRC5A, GPRC5C,
GPRIN3, GPT, GRAMD1A, GRAMD2A, GRAMD4, GRB14, GRB7, GREB1, GREB1L, GRHL1, GRHL2, GRHL3, GRIK3, GRIN1, GRM4, GRPR, GSE1, GSR, GSTM1, GSTM5, GTF2IRD1, GUCY1A2, GULP1, H2AC21, H3C13,
H3C14, H3C15, HAGHL, HCAR1, HCAR2, HCAR3, HCN2, HDAC7, HDAC9, HDGFL3, HEBP1, HECW2, HEPHL1, HES1, HES2, HID1, HILPDA, HIP1R, HIVEP1, HIVEP2, HIVEP3, HK1, HK2, HLA-DRB1, HLA-DRB3,
HLA-DRB4, HLA-DRB5, HMGA1, HMGCLL1, HNMT, HNRNPDL, HOOK2, HOXB1, HOXB2, HOXB3, HOXB9, HOXC11, HOXC13, HOXD8, HPDL, HPX, HR, HRK, HS6ST2, HS6ST3, HSD11B2, HSH2D, HSPB1, HSPB8, HTR1D,
HYAL2, ICA1, ICAM5, ICOSLG, ID3, IDUA, IER2, IER3, IER5, IER5L, IFFO2, IFI44, IFI44L, IFIT2, IFIT3, IFITM10, IFT122, IFT140, IGDCC3, IGF1R, IGFBP3, IGFBP4, IGFBP5, IGSF3, IGSF9,
IKZF2, IL17C, IL20, IL20RA, IL27RA, IL4R, IL6R, IMPDH1, INCA1, INF2, INHA, INHBB, INPP4B, INPP5J, INSIG1, INSR, INSYN1, IQANK1, IQCE, IQCJ-SCHIP1, IRF2, IRF2BP2, IRF2BPL, IRS1, IRS2,
IRX3, IRX5, ISG20, ITGA2, ITGA3, ITGA5, ITGB4, ITGB5, ITGB6, ITPK1, ITPKA, ITPKC, ITPR2, ITPRID1, ITPRIP, ITPRIPL2, JADE2, JAG1, JAG2, JARID2, JUNB, JUP, KALRN, KAT2B, KAT6B,
KAZALD1, KAZN, KCND3, KCNE4, KCNF1, KCNG3, KCNJ11, KCNJ2, KCNJ3, KCNK1, KCNK15, KCNK2, KCNK3, KCNK5, KCNK6, KCNN4, KCNQ4, KCTD15, KDM6B, KHNYN, KIAA0319, KIAA1217, KIF12, KIF13A, KIF13B,
KIFC2, KIFC3, KIRREL3, KITLG, KLF10, KLF11, KLF12, KLF3, KLF4, KLF6, KLF9, KLHL13, KLHL4, KLRD1, KMT5C, KNDC1, KREMEN2, KRT12, KRT15, KRT16, KRT18, KRT19, KRT20, KRT7, KRT8,
KRT80, KRT83, KRT86, KYNU, L1CAM, L3HYPDH, LAD1, LAMA3, LAMA5, LAMB2, LARGE1, LARP1, LASP1, LBHD1, LCP1, LDLR, LDLRAD3, LDLRAD4, LENG9, LFNG, LHFPL2, LHX1, LIF, LIN7A, LIPH,
LITAF, LLGL2, LMCD1, LMNTD1, LMO1, LMO3, LMO4, LMTK3, LMX1B, LOXL3, LPAR6, LPCAT4, LPIN1, LRATD1, LRATD2, LRFN1, LRFN2, LRFN4, LRFN5, LRG1, LRIG1, LRP10, LRP2, LRP5, LRP8,
LRRC15, LRRC26, LRRC42, LRRC73, LRRC75B, LRRFIP1, LRRN2, LRRTM4, LTBP3, LTBR, LURAP1L, LXN, LY6D, LYPD1, LYPD3, LYPD6B, LYZL1, LYZL2, LZTS2, MAB21L4, MACC1, MACIR, MAFA, MAFB, MAFK,
MAG, MAGI1, MAL2, MALL, MALRD1, MAML3, MAMLD1, MAN1A1, MAOA, MAP1LC3B, MAP1LC3B2, MAP3K5, MAP3K8, MAP7D1, MAPK11, MAPK12, MAPK15, MAPK4, MARCKS, MARVELD3, MAT2A, MATK, MB, MB21D2, MBNL2,
MBOAT1, MBP, MCF2L, MCRIP2, MECOM, MED13L, MED22, MEF2D, MEGF6, MEGF9, MERTK, MESP1, MET, METRNL, METTL1, MGST1, MID1IP1, MID2, MIDEAS, MIDN, MINDY4, MISP, MISP3, MLLT3, MLLT6,
MLPH, MLXIP, MME, MMEL1, MMP15, MMP16, MMP17, MMP9, MNT, MOB3B, MPP3, MPP7, MPPED2, MPST, MPZL2, MREG, MRM1, MSRB2, MST1R, MSX2, MTA3, MTFP1, MTMR11, MTSS2, MTUS1,
MUC1, MUC16, MUC2, MUC5AC, MYADM, MYB, MYBBP1A, MYCL, MYCLP1, MYLIP, MYO10, MYO16, MYO18A, MYO1B, MYO1C, MYO3B, MYOF, MYORG, MYZAP, MZB1, N4BP3, NAALADL2, NAB2, NACC2, NAIP,
NAT1, NAT2, NAV1, NAV2, NBEAL2, NCAM2, NCKAP5, NCOA3, NCOR2, NDST1, NDST4, NEBL, NECAB1, NECTIN1, NECTIN2, NECTIN4, NEDD4L, NEDD9, NEGR1, NEK6, NEK8, NEURL1, NFATC4, NFE2, NFE2L3,
NFIA, NFIB, NFIC, NFKBIA, NFKBIZ, NHERF1, NHERF2, NHS, NHSL3, NIBAN2, NIBAN3, NID2, NIFK, NINJ1, NLE1, NMD3, NOL3, NOL4L, NOL6, NOP16, NOS1AP, NOTCH1, NOTCH3, NOXA1, NPNT,
NPY1R, NR1D1, NR2F2, NR2F6, NR3C1, NRARP, NRCAM, NREP, NRIP1, NRK, NRL, NRP1, NSMF, NT5E, NTN1, NTN4, NTRK2, NTRK3, NTSR1, NUAK1, NUDT4, NUDT8, NVL, NYNRIN, OBSCN,
OBSL1, ODC1, OGFR, OLFM2, OPHN1, OPRM1, OR10H1, OR10H2, OR10H5, OR1I1, OSBPL10, OSGIN1, OSR2, OTOGL, OVOL1, OVOL2, OXTR, P2RX2, P2RX4, P2RY2, P2RY6, PACSIN3, PADI1, PADI2, PADI3,
PAK4, PALLD, PALM3, PAQR5, PAQR7, PARD3, PARD6B, PARP9, PATJ, PATZ1, PBX1, PCDH1, PCDH10, PCDH19, PCDH7, PCDH8, PCDHAC2, PCED1B, PCSK6, PDCD4, PDE3B, PDE4A, PDE4B, PDE4D, PDE8A,
PDGFA, PDGFB, PDGFRL, PDLIM5, PDZRN3, PER2, PER3, PERM1, PEX11A, PGAP6, PGGHG, PGM5, PGR, PHEX, PHF21B, PHF23, PHLDA1, PHLDA2, PHLDB2, PHLDB3, PIERCE1, PIEZO1, PIK3C2B, PIK3C2G, PIK3R1,
PIK3R3, PIM3, PIP4K2A, PISD, PITPNC1, PITPNM1, PITPNM2, PITX1, PKD1L2, PKDCC, PKIA, PKIB, PKP1, PKP3, PLA2G3, PLA2G4F, PLAU, PLCB3, PLCB4, PLCD3, PLCH1, PLCXD3, PLEC, PLEKHA2, PLEKHA6,
PLEKHA7, PLEKHF1, PLEKHF2, PLEKHG2, PLEKHG6, PLEKHH2, PLEKHH3, PLEKHN1, PLEKHS1, PLK2, PLK3, PLLP, PLPP2, PLPP3, PLXNA1, PLXNA2, PLXNA3, PLXNA4, PLXNB1, PLXNB2, PLXNB3, PLXND1, PMEPA1, PMM2, PMP22,
PNPLA7, PODXL, POLI, POLR1B, POLR1G, POLR2M, POSTN, POU2AF3, POU2F3, PPAN, PPAN-P2RY11, PPARGC1B, PPFIA3, PPFIBP2, PPL, PPM1H, PPM1J, PPP1R13L, PPP1R16A, PPP1R3B, PPP1R3C, PPP1R9B, PPP3CA, PPRC1, PPT2,
PRAG1, PREX1, PRICKLE1, PRICKLE2, PRICKLE3, PRKAR1B, PRKCD, PRKCE, PRLR, PROCA1, PROM2, PRR15, PRR15L, PRR19, PRR36, PRR5, PRR7, PRRT1B, PRRT2, PRRT3, PRRT4, PRSS22, PRSS23, PRSS8, PRTG,
PRXL2A, PRXL2B, PSCA, PSD3, PSD4, PSG1, PSG3, PSG4, PSG6, PSG7, PSG8, PSG9, PTCH1, PTGES, PTGS1, PTHLH, PTK6, PTP4A2, PTPRF, PTPRH, PTPRJ, PTPRK, PUS1, PUS10, PUS7,
PWWP2B, PXN, PYCR3, QPRT, RAB11FIP4, RAB15, RAB17, RAB20, RAB26, RAB27B, RAB31, RAB37, RAB3B, RAB3D, RAB3IL1, RAC3, RAI1, RAI14, RALB, RALGPS2, RAMP1, RAMP3, RAP1GAP, RAP1GAP2, RAP2C,
RAPGEF3, RAPH1, RARA, RARG, RASA3, RASD1, RASEF, RASSF10, RASSF3, RASSF8, RBBP8NL, RBL2, RBM24, RBM47, RBPMS, RCAN3, RCC2, RCN3, REL, REPIN1, RERG, RERGL, RET, RETREG1, RFTN1,
RFX5, RGL2, RGS10, RGS16, RGS17, RGS22, RGS8, RGS9BP, RHBDF1, RHBDL3, RHBG, RHOB, RHOBTB1, RHOBTB3, RHOD, RHOF, RHOH, RHOU, RHOV, RHPN2, RHPN2P1, RILPL1, RIN1, RINL, RIPOR1,
RIPOR3, RMND1, RND3, RNF144B, RNF145, RNF152, RNF207, RNF208, RNF213, RNF223, RNF43, RNF44, ROM1, ROR2, RORC, RPP25, RPRM, RRAS, RRS1, RSPO1, RTKN, RTL8A, RTL8B, RTL8C, RTN4RL1,
RUFY3, RUNDC3B, RUNX1, RUNX2, RUSC1, RXRA, S100A14, S100A16, S1PR3, SACK1A, SACK1B, SACK1H, SAG, SALL4, SAMD1, SAMD10, SAMD11, SAPCD2, SASH1, SBNO2, SCAMP4, SCARA3, SCART1, SCD, SCG5,
SCIN, SCN1B, SCNN1A, SCUBE2, SDC1, SDC4, SEC14L1, SELENBP1, SEMA3B, SEMA3C, SEMA3F, SEMA4C, SEMA6B, SERHL, SERHL2, SERPINE1, SERTAD3, SERTAD4, SETBP1, SGCG, SGK1, SGPP2, SGSM2, SH2B2, SH2D4A,
SH2D5, SH3BP2, SH3BP4, SH3BP5, SH3GLB2, SH3TC1, SH3TC2, SHB, SHH, SHISA2, SHISA5, SHISA9, SHLD2, SHROOM2, SHROOM3, SIAH2, SIDT1, SIGIRR, SIGLEC15, SIPA1L3, SIRPA, SIX4, SIX5, SLC11A2, SLC12A2,
SLC12A5, SLC15A3, SLC16A3, SLC16A6, SLC16A7, SLC19A1, SLC19A2, SLC1A2, SLC1A5, SLC22A4, SLC22A5, SLC24A3, SLC25A29, SLC25A43, SLC25A45, SLC27A6, SLC28A1, SLC29A1, SLC29A2, SLC29A3, SLC2A10, SLC2A6, SLC35A3, SLC35C1, SLC35D4,
SLC38A1, SLC38A2, SLC38A5, SLC39A10, SLC39A6, SLC39A8, SLC3A2, SLC43A2, SLC44A2, SLC44A4, SLC45A3, SLC4A2, SLC4A8, SLC5A6, SLC5A8, SLC6A1, SLC6A14, SLC6A19, SLC6A20, SLC6A6, SLC6A9, SLC7A11, SLC7A2, SLC7A5, SLC9A1,
SLC9A7, SLCO4A1, SLCO4C1, SLIT2, SLITRK1, SLITRK6, SMAD3, SMAD6, SMAD7, SMAGP, SMIM1, SMIM5, SMTNL2, SNAI1, SNAI2, SNX25, SNX33, SOCS3, SORL1, SOX12, SOX13, SOX2, SOX4, SOX9, SP5,
SP6, SPACA6, SPATA13, SPATS2L, SPDEF, SPHK1, SPINT1, SPIRE2, SPNS2, SPOCD1, SPRY1, SPTB, SPTBN2, SPTSSB, SRCIN1, SREBF1, SRGAP1, SRRM3, SRXN1, SSBP2, SSBP4, SSH3, SSPN, ST3GAL1, ST3GAL4,
ST6GALNAC2, ST6GALNAC4, ST6GALNAC5, ST8SIA4, ST8SIA6, STARD10, STARD13, STARD4, STAT6, STC1, STC2, STEAP3, STEAP4, STING1, STMND1, STOM, STON1, STON1-GTF2A1L, STON2, STRA6, STX1A, SULF1, SULF2, SULT2B1, SUSD2,
SUSD3, SV2B, SVIL, SYBU, SYNGR1, SYNGR2, SYNGR3, SYNJ2, SYNPO2, SYT1, SYT12, SYT15, SYT15B, SYT17, SYT7, SYT8, SYTL1, SYTL2, SYTL4, SYTL5, TACC1, TACSTD2, TAF1D, TAF4B, TAMALIN,
TANC2, TARBP1, TBC1D30, TBC1D4, TBC1D9, TBKBP1, TBL1X, TBL1XR1, TBL1Y, TBX2, TBX3, TBX6, TC2N, TCAF2, TCAF2C, TCEA3, TCF3, TCF7L1, TEAD1, TEAD2, TEAD3, TEAD4, TENM3, TENT5A, TENT5C,
TERT, TESMIN, TET3, TEX14, TFAP2A, TFAP2C, TFAP4, TFPI, TFPI2, TGFB1, TGFB2, TGFB3, TGFBI, TGFBR2, TGFBR3, TGIF1, TGIF2, TH, THBS1, THEM5, THEM6, THRA, THRB, TIGD5, TIMP3,
TINAGL1, TINCR, TJP2, TJP3, TLCD1, TLE1, TLE2, TLE3, TLE6, TM4SF1, TMC6, TMCO6, TMEM131L, TMEM132A, TMEM135, TMEM150C, TMEM164, TMEM184A, TMEM229B, TMEM268, TMEM37, TMEM45B, TMEM51, TMEM63A, TMEM64,
TMEM88, TMPRSS13, TMPRSS2, TMPRSS3, TMPRSS4, TMTC2, TNC, TNFRSF11B, TNFRSF12A, TNFRSF18, TNFRSF19, TNFRSF1A, TNFRSF21, TNFSF10, TNIK, TNK2, TNNI1, TNRC18, TNS1, TNS2, TNS3, TNS4, TOB1, TP53I11, TP53INP2,
TPBG, TPCN1, TPD52, TPD52L1, TPM4, TPO, TRAF3IP2, TRAF4, TRAF5, TRERF1, TRIB1, TRIB2, TRIB3, TRIM16, TRIM16L, TRIM3, TRIM46, TRIM47, TRIM54, TRIM56, TRIM65, TRIM7, TRIP10, TRIP6, TRIQK,
TRMT61A, TRPM4, TRPS1, TSC22D1, TSC22D3, TSKU, TSPAN1, TSPAN14, TSPAN15, TSPAN5, TTC39A, TTC39C, TTC6, TTC9, TTYH1, TULP1, TULP4, TWIST1, TWNK, TXLNB, TYRO3, UAP1L1, UBALD1, UBE2QL1, UBL3,
UBL4A, UBQLN4, UBTF, UCK2, UFSP1, UGCG, UGDH, UGT1A6, UGT2B10, UGT2B11, UGT2B15, UGT2B17, UGT2B28, UGT2B4, UGT2B7, ULK1, UNC13D, UNC5A, UNC5C, USP2, USP25, USP3, UST, UTP18, UTRN,
VASN, VAT1L, VAV2, VAV3, VDR, VEGFA, VEGFB, VEGFC, VIPR1, VIPR2, VLDLR, VPS37C, VTCN1, VWA1, VWA7, VWCE, VXN, WDR3, WDR43, WDR74, WFIKKN1, WIPF1, WNK2, WNT10B, WNT2B,
WNT3, WNT3A, WNT6, WNT7B, WNT8B, WNT9A, WWC1, XBP1, XKRX, YBX2, YPEL3, ZBTB10, ZBTB2, ZBTB42, ZBTB7A, ZBTB7B, ZC3H12A, ZCCHC2, ZFHX3, ZFP36, ZFP36L1, ZFP36L2, ZFPM1, ZG16B, ZHX2,
ZIC2, ZMIZ1, ZNF239, ZNF296, ZNF395, ZNF444, ZNF467, ZNF469, ZNF488, ZNF516, ZNF608, ZNF703, ZNF704, ZNF710, ZNF750, ZNF804A, ZNF827, ZNFX1, ZNRF1, ZNRF2

Study: PMC8967035
